microRNA: mmu-miR-200a-3p
Species: Mus musculus
Database: DIANA-TarBase v9

Targets supported by HITS-CLIP (16):
Emc1, Ccnd2, Sh3glb1, Ankrd17, Eef2, Smurf1, Klf4, Mcl1, Ifngr2, Rbm25, Sik2, Trp53inp1, Plag1, Mapk6, Med6, Srpk1

Targets supported by Luciferase Reporter Assay (2):
Areg, Gata6

Targets supported by Luciferase Reporter Assay, qPCR (2):
Zeb1, Zeb2

Targets supported by Western Blot (1):
- Tgfb1 (transforming growth factor, beta 1)
